PMC2577004__F1
Homo sapiens, Harmonizome dataset PFOCR Pathway Figure Associations 2024

Oncogenic NOTCH1 control of MYC and PI3K: challenges and opportunities for anti-NOTCH1 therapy in T-ALL (Pathway Figure Optical Character Recognition, )

Study: PMC2577004
Link: https://pfocr.wikipathways.org/figures/PMC2577004__F1.html
Set type: pathway
Association: protein-pathway associations extracted from figures in published literature
Measurement: association by literature curation

Genes (8):
- FBXW7 (F-box and WD repeat domain containing 7)
- HES1 (hes family bHLH transcription factor 1)
- MAML1 (mastermind like transcriptional coactivator 1)
- MAX (MYC associated transcriptional regulator X)
- MTOR (mechanistic target of rapamycin kinase)
- MYC (MYC proto-oncogene, bHLH transcription factor)
- NOTCH1 (notch receptor 1)
- PTEN (phosphatase and tensin homolog)
